# abnormal intracellular sterol transport

Organism: Schizosaccharomyces pombe
Source: PomBase single-locus phenotype annotations

A cellular process phenotype observed in the vegetative growth phase of the life cycle in which the directed movement of sterols within cells is abnormal.

Genes whose perturbation gives this phenotype (2):
- arp2 (ARP2/3 actin-organizing complex actin-related protein subunit Arp2): arp2-E316K (amino_acid_mutation, Not assayed or wild type, microscopy) PMID:32320462
- ltc1 (sterol transfer protein Ltc1): ltc1delta (deletion, microscopy) PMID:32320462; ltc1-TMdelta (partial_amino_acid_deletion, Not assayed or wild type, microscopy) PMID:32320462; ltc1-StARTdelta (partial_amino_acid_deletion, Not assayed or wild type, microscopy) PMID:32320462

Identifier: FYPO:0007440
Synonyms: abnormal intracellular sterol transport during vegetative growth
Parent terms: is a abnormal cellular process during vegetative growth
